Organism: Homo sapiens
Source: ChEA3 tissue library, lymphatic
Content: genes co-expressed with the factor in samples of this tissue

Co-expressed genes (300):
ZNF300 ZNF625 TOMM70 PALS1 RP11-463D19.2 AC018755.16 CTD-2583A14.10 FBXO45 UFL1 SERBP1P5 RP11-729L2.2 UFSP1 RP11-791G16.2 TLCD5 RP11-466F5.9 DDX10P2 RP3-514P16.1 NBPF17P CTD-2192J16.24 AC012066.1 ASZ1 GAPDHP1 PDE10A TRMT10A CTD-2651B20.5
HNRNPA1P12 NCAPD2P1 RNF5P1 SLC25A41 CNN3P1 CDC20P1 AC020983.5 RPL12P8 U91328.2 AFG1L RP11-428G5.4 XXBAC-B562F10.12 RP4-791C19.1 ZNF736P8Y PABPC1P10 SLC25A6P6 TCAIM PTGES3P3 RP11-510I21.1 RP11-435F17.1 RP11-215G15.4 IGHV3-52 TRAF6P1 RP5-935K16.2 RPS7P14
PMS2P11 RP11-51L5.7 IGHV3OR16-12 AC007041.2 CIMAP1A HSFX1 AP000721.4 LRFN4 AC008268.2 RP11-314A15.2 AC019070.1 RP5-994D16.12 AC016716.1 CDNF RPS11P6 RP11-347H15.2 JPH4 CH507-42P11.1 RP1-303A1.1 CXorf58 GRK4 FOXRED2 EIF2S3B TMPRSS12 CTB-52I2.4
ZNF610 KCNJ14 GPR173 UBE2L5 RNF39 HTR7P1 MTMR12 RP11-134E15.2 EFCAB10 NRADDP MSNP1 RP11-680E19.1 AP3B2 LRRC4 TAS2R64P RP11-574F21.3 CHRNA2 DMRTC1 ARMC3 FBXW4P1 KCNJ5-AS1 IDE RP11-1348G14.1 ZNF844 CHGB
FAM27E3 RPS10P3 SNTB2 CTB-134H23.2 NRL CILK1 GPRASP2 ARSB C6orf120 MBOAT4 IL5RA RP11-231C18.3 REPS2 RP5-994D16.11 RHCE SUSD5 PCARE PIK3R4 KLHDC10 STMND1 PIPSL SLX4IP DNAAF6 GRAMD4P3 SLC22A23
CACUL1 RPL21P122 ZNF101P2 SPRY3 GAPDHP68 PEX11A ZNF564 RP5-1028K7.3 DNAJC13 KRT42P LURAP1 GOLGA8S NUDT12 DMRTC1B KRABD2 IGHV4-59 CA14 RP11-210K20.6 IGHV4-28 DNAAF5 AMIGO3 FAM86B1 CTD-2192J16.20 CLTC FAM209A
MAGED4 ABHD5 DMBT1L1 SPATA24 CHMP4C CCDC38 FOCAD CHRNE MTCO3P22 AP002962.1 HECTD1 ZCCHC3 IGHV3-72 RPL23AP82 XPOT RIMKLA EXTL1 ATRN PTPN11 SLC35F5 NPR2 CYP2W1 KCTD20 IBTK GPATCH1
HMGN2P15 VN1R1 ZNF286A PDF DCBLD1 TMEM33 RAB3GAP1 FNBP1L OTUD7B TRMT5 SPDYA KRTCAP3 EIF2AK4 HACD3 FUNDC1 TMCC3 ZNF77 FOXH1 CCDC81 VPS26C GPX1P1 TEFM TRIML2 YWHAZP3 ROR1
EPRS1 GEMIN5 RP11-340I6.6 CLCN3 PHOSPHO2 HSDL1 GPR88 RP11-613M10.9 HMGN2P46 TSEN2 MAPK6 BNIP3P1 ZNF324 UGGT1 AMBRA1 ABCA3 ABL2 RP11-47G11.2 AC007318.5 LARS2 ZBTB42 CDC42EP5 GTF2H2B SRP68 RRP36
BTBD1 SLC38A7 LRPPRC OPA1 CAMSAP2 DNAJC14 SCRN1 ZNF473 SPATA20P1 TXNRD3 OGFOD3 SETD7 TMEM245 SOCS7 GXYLT1 GOLGA4 PDCD2 EFCC1 MUC20P1 TBL1X SRRD UGT2A1 CH17-296N19.1 GRSF1 CTD-2319I12.10
TRIM23 SKIC3 CDH15 HOMER1 SLC35E2A JKAMP IARS1 AC073869.2 PRG3 PSME4 UBXN2A PLEKHA8 RP1-232L22__B.1 ZNF823 AC233755.1 CANT1 VPS35 TOPORS CLOCK RP5-828K20.1 PPP1R42 EIF4G2 GFM1 BICD2 SLC16A5
ZNF578 SLC26A2 RPS7P11 MICALL1 UBE3C PDCD6IPP1 PHAX KIF5B KIF3B IGHVII-20-3 COPB1 ZFYVE16 FGF22 CEP162 ENTPD7 KIAA1958 OR8B6P PRMT3 DZANK1 USP22 GPR161 BDP1 TNPO1 EXTL3 ZNF321P

Transcription factor: ZNF229 (zinc finger protein 229)
